GO term: galactoside binding
Species: Mus musculus
Database: Gene Ontology annotations
Description: Binding to a glycoside in which the sugar group is galactose.
Identifier: GO:0016936
Parent terms: is a carbohydrate derivative binding
Aspect: molecular function
Evidence codes: IBA biological aspect of ancestor; IDA direct assay; IEA electronic annotation; IMP mutant phenotype; ISA sequence alignment; ISO sequence orthology

Genes annotated directly (6):
- Gla (galactosidase, alpha): enables, ISO
- Glb1 (galactosidase, beta 1): enables, ISO; IEA
- Lgals2 (lectin, galactose-binding, soluble 2): enables, IBA; ISO
- Lgals4 (lectin, galactose binding, soluble 4): enables, IDA PMID:16786157
- Lgals9 (lectin, galactose binding, soluble 9): enables, IMP (occurs in induced T-regulatory cell) PMID:25065622; IBA; ISA PMID:7890611
- Slc2a3 (solute carrier family 2 (facilitated glucose transporter), member 3): enables, ISO
